spindle
Homo sapiens, Harmonizome dataset COMPARTMENTS Text-mining Protein Localization Evidence Scores

The array of microtubules and associated molecules that forms between opposite poles of a eukaryotic cell during mitosis or meiosis and serves to move the duplicated chromosomes apart. (Gene Ontology, GO_0005819)

Set type: cellular component
Association: protein-cellular component associations from automated text-mining of biomedical literature
Measurement: association by text-mining

Genes (860):
AURKB, NUMA1, KIF11, CD34, PLK1, BUB1B, BAG2, CDK1, BUB1, CENPE, BAG1, CDC20, INCENP, TPX2, KIF23, SFTPB, BUB3, TUBA1A, ASPM, DCTN1, CNTLN, CCNB1, PCNT, CD68, TP53,
NDC80, CKAP5, CDC14A, ESPL1, KIF4A, TACC3, BIRC5, PROS2P, HBA2, HBA1, ENO2, RACGAP1, MAP4, ECT2, DLGAP5, AURKA, SFTPC, ANLN, F8, PTTG1, CDH1, KIF2C, CENPF, NUF2, ZW10,
PLK2, KIF15, NEDD1, NKX2-1, MAP2, H3-7, H3-3B, H3-3A, KIF2A, CDCA8, PRC1, SPAG5, THY1, FMN2, KIF20A, MAPT, PDGFRA, CALD1, NUSAP1, KIF18A, KNL1, MAD2L1, FN1, NEK2, MLANA,
NTF3, SCGB1A1, MCPH1, ABCA3, KIT, SPC24, PTPA, CENPC, ALPG, ALPL, ALPP, KIFC1, SGO1, NUMB, CDK5RAP2, CD44, RAN, PLK4, SKA1, DYNC1H1, SYP, PLK3, MIS12, MPEG1, MB,
TNKS, DNAH14, DNAH12, CLIP1, SPIN1, CALM3, CALM2, CALM1, SPC25, CLASP1, CPAP, STMN1, SFTPA1, AURKC, TUBGCP2, FMN1, DNAH5, CENPS, GFAP, FGF2, EGR3, CENPH, SKA3, MAD2L1P1, HAUS6,
CHEK1, FZR1, BGLAP, WDR62, KIF2B, CENPA, TGFB1, DNAH9, NEK9, PCNA, FTSJ1, CEP192, NEK6, KRT7, B3GAT1, CDC27, NEK7, TACC2, PROM1, PAFAH1B1, ZWILCH, VWF, CDK2, GNAT3, SKA2,
KDR, KRT4, ALK, DNAH8, BRCA1, HRAS, CDC25B, CDC25C, FGF7, CENPT, CSPP1, S100A9, DCTN2, HMMR, CALCA, LATS2, NIN, RANGAP1, CETN2, RAD21, VEGFA, MZT1, CHFR, NES, HAUS8,
PGR, RANBP1, CDC42, PPY, KIF18B, SSX1, CEP57, STIL, CCP110, KRT5, NUDC, PPP1R7, TACC1, CALB2, KITLG, BCHE, NRG1, KATNB1, LYZ, CDH2, MDM2, SST, SPDL1, PDGFB, CDC16,
KIF22, BLOC1S2, ZWINT, MAP9, PARD6A, MEI1, RAE1, KLHL13, NCAM1, PRKN, SPP1, GPSM2, MCAM, KLHL22, KLHL9, CHGA, FLT1, PLEKHG6, ACAN, SACK1D, AKT1, SEPTIN5, CASP3, GPR176, CKAP2,
KRT14, MYOG, AFP, WEE1, DEGS1, KIZ, PDPN, NGF, ESR1, TTK, SS18, CCNB2, ERBB2, RANBP2, NANOG, MMP2, APC, SMAD2, EML2, GAST, VPS72, ALB, NGFR, ATM, MIB1,
CDKN2A, FIP1L1, SPARC, KRT8, CCDC59, TUBGCP4, ARHGAP1, NINL, CAPN15, FBXO5, CETN1, CENPB, FYN, H3-5, CNTROB, SFTPA2, RAB40AL, NDEL1, FGF1, HAVCR1, MMP9, FSCN3, PVALB, HSD3B1, MYOD1,
ACP3, TSPO, MYH11, CD163, CPEB1, RASSF1, BMP2, SPO11, FBXW7, FSCN2, KRT20, TMCC2, CDC23, KIF14, ZNF207, USP44, CDC34, CLEC2A, CENPW, ANO1, SPG7, H2AX, CEP55, POMC, MAPRE1,
NPM1, EFHD1, CDK19, TG, H1-8, STK3, CLDN7, EFHC1, TUBB, FUT4, XPO1, CD99, YPEL5, CEP250, PARP1, SUMO1, TNC, DIAPH2, CENPU, CELA1, MTUS2, ORC6, S100A4, NUP107, GCG,
IGF1, TYR, EWSR1, TNF, MYLK, NSUN2, KIF9, SOX9, STK26, FOXO4, ICAM1, SKP1, FIGN, RGPD3, CEP152, LATS1, ACHE, TNKS2, PDLIM4, CCND1, ERCC2, MAD1L1, BARD1, TUBGCP3, CDKN1A,
TUBG1, CDC7, PMEL, IDO1, TLE6, CEP135, FSCN1, RAC3, AHCTF1, NRAS, CREB3L2, RAC1, CAMP, TAGLN, CD5, ACTB, KYNU, PPP4R1, VEGFC, BOD1, CENPL, ACTG1, SFI1, CNMD, ATR,
INSC, BCAS2, CLASP2, TAC1, INS, MORN1, CLDN1, MET, KATNA1, HSPA4, CDC25A, CDK4, POLR3B, RB1, CDH5, SHCBP1L, ITGAM, IBSP, MAD2L2, TIMP1, RIC8A, RGS14, KIN, NEK11, MYO10,
CLTC, POTEI, PBK, CHAT, KRAS, ZEB1, GRWD1, TUBG2, ACT, TEX14, CEP170B, YEATS4, VCL, POTEF, EDA, ZAR1, CIB3, KIF5B, SRC, TOX, CCDC50, CCDC69, HAUS1, JUN, KRT19,
STK38, SFTPD, EGFR, MISP, KIF12, TNFSF11, BAX, CSNK1D, POC1A, CUL1, TGFB2, MFSD1, STK11, PRR16, MYH10, EML4, MAP10, MKI67, MSMB, EML1, DNM2, NUP98, STARD13, CD248, CSN1S1,
MBP, KBTBD8, CDK2AP2, FMR1NB, FGF10, TBCCD1, CALB1, GON4L, RCC1, SOX10, SMTN, ACTG2, FAM110A, FAM110B, DBF4, SSX2IP, CELA3B, VCAM1, LIMK1, MYH6, PTPRC, MYOCD, PPP2CA, CDC14B, CHAMP1,
NCOA2, MITF, KRT18, PPP1CA, EPC2, CD4, CCK, RARRES1, CYP1A2, TIMP2, PAX2, KNTC1, SLC2A1, SZRD1, GPR162, UBE2H, SAV1, PPP6C, CHST3, TH, STRA13, CKAP2L, AQP5, RUNX2, BCL2,
PIP4K2C, HOOK1, ACTA2, DYRK1A, DYNLT1, PTH, DNAI7, DICER1, EPB41, SPAST, SOX2, NAT2, MTOR, ARPC3, HNF4A, ITGA2, SEPTIN7, RCC2, SUCLG2, CNN1, GJA1, MID1, TERF1, ACMSD, ANXA11,
LIMK2, HIKESHI, PPP4C, FOS, IP6K3, UBE2S, SMC3, MYL12A, GDNF, TPR, MAPK3, TSRM, LMNB1, SAPCD2, ZP2, HDAC9, TLK1, PPP2CB, PTHLH, HOXB5, FBLL1, AR, DYNLT3, CEP170, RANBP10,
ARHGAP18, GATA4, HSP90AA1, IL6, MCRS1, IK, NUDCD2, LZTS2, CDK11A, CIP2A, TAT, FLT4, CTXN3, TBCK, PLAU, TIE1, LCMT1, TUBA1C, NEK10, ARID4B, NCAPG2, SLC25A26, ITGAX, SECISBP2L, KIF4B,
CPZ, CCNA2, PARD6B, GSK3B, HOXB7, HS3ST2, TOP2A, GSTCD, RICTOR, MAP2K1, DIDO1, UCHL3, CA4, SHCBP1, SMUG1, ANK1, CNOT12, TUBB2A, NDE1, NF1, NME2, MARK2, AUNIP, TJP1, NIPBL,
MAD2L1BP, PGM1, MMP1, CIAO1, RAD52, HFM1, BMP7, MLC1, TWIST2, NME1-NME2, IL1A, MMS19, SSX2, EML5, CDKN1B, MARCHF7, DNAAF10, ROCK2, GLB1, NOTCH1, SGO2, FAM110C, TRIP13, MYH9, PRKAR1A,
BMP4, MOB2, KNG1, MAEL, SH3BP2, EGR4, CCT2, GSPT1, CENPQ, CCDC62, CUL3, COL1A1, IL1B, BCAN, USE1, CDK5, FOXM1, AXIN2, SLC25A16, SMAD3, WT1, MOSPD2, FUS, FLCN, MYOM2,
ODF1, RNMT, TIMP3, ILK, HOXD11, AJUBA, PDGFRB, LAMTOR5, CCNA1, CIAO2B, CDH20, DCX, DSP, CHIC2, CSF2, NT5C1B, STK31, MAP1S, FOXP2, PRCC, CXCL8, SNAI1, PRPF19, BRCA2, ETV5,
CDC6, SRPX2, NUTM2A, HNF1B, REC8, SRMS, EGR1, CCNF, CYLD, XCL2, PPP3CC, STK40, ZNF33B, COPS3, GPM6B, SPIRE1, PRPS1L1, SPIRE2, BMAL2, GFRA2, SLC2A3, RBKS, VBP1, GPM6A, YWHAH,
PRDM9, PRPS1, WHAMM, SLC39A2, MYLK2, BNIP2, ANAPC4, CDCA5, ALDH1A2, SEPTIN1, NAT10, SF3A2, NLN, SLC39A4, CAMK2G, USP5, ATP8A1, RAB11A, AKAP8, DNASE1L3, TTBK2, CDC40, MAP6, YPEL1, SBDS,
SPATC1, SIK2, OXSR1, PGRMC2, CEP41, MAP7D3, SAMD9, SMURF2, MTUS1, RUVBL1, TTLL12, PLSCR1, RASSF8, EOMES, SAC3D1, FBXL7, RASSF9, SLC35E2B, ACTR8, NEURL4, ARHGEF10, SIRT2, TBL1XR1, DYNC1LI1, MAP7,
STARD9, PDHA1, IQGAP2, ZNF365, EML3, SNRPD1, DAZL, CGNL1, CAPN2, RASSF10, SAMD9L, CDCA4, POLG2, CT47A9, GPSM3, USP39, MAP1B, BMP15, FBLN1, IMPA1, DDX52, ANAPC13, MAPK15, DUS2, ADAM2,
RASSF7, TELO2, ATIC, DIAPH3, THOC7, IQGAP3, AMT, DOT1L, MAST4, IQGAP1, DYNC1LI2, DHX8, NUBP1, IPO7, AGTPBP1, MIR100, AGBL4, KIR2DL4, CAMSAP1, MLH1, SMOC2, DNAAF1, BRSK1, ARPP19, MGRN1,
NEDD9, POU5F1B, NUBP2, SMC2, BRWD1, MSH6, RALA, LMNB2, STAU1, TROAP, TTL, CNN2, WAPL, EMD, MYO5B, RAD54L, G3BP2, CEP70, GDF9, NME7, E4F1, MYBL2, INVS, MAP1A, CRNKL1,
CALCB, PPME1, PAK4, XRCC2, ITSN2, MYT1, EPB41L2, PARP4, TUBB1, CLTA, ETNK1, BCCIP, ACRBP, TSPYL2, CEP120, SAE1, RBBP6, TERF2, TPPP, AKAP1, SKI, AFDN, SMC5, TKT, CAMSAP3,
LIMD1, HSPB1, SLC25A5, NUP37, POU5F1, UBC, CKS2, PLEK, NCAPD2, SYT9
